microRNA set: GO0034374 low density lipoprotein particle remodeling
Species: Homo sapiens
Database: miEAA, miRWalk GO mature

microRNAs (7):
hsa-miR-1-3p, hsa-miR-124-3p, hsa-miR-148b-3p, hsa-miR-155-5p, hsa-miR-26b-5p, hsa-miR-335-5p, hsa-miR-802
